Disease: Lennox-Gastaut syndrome
Species: Homo sapiens
Database: DisGeNET, curated associations
UMLS: C0238111
Class: Disease or Syndrome

Associated genes (6):
- MAPK10 (mitogen-activated protein kinase 10): score 0.50; GENOMICS_ENGLAND, ORPHANET; 2 papers
- GABRB3 (gamma-aminobutyric acid type A receptor subunit beta3): score 0.34; ORPHANET; 2 papers
- CHD2 (chromodomain helicase DNA binding protein 2): score 0.32; ORPHANET; 1 papers
- SCN1A (sodium voltage-gated channel alpha subunit 1): score 0.32; ORPHANET; 2 papers
- DNM1 (dynamin 1): score 0.30; ORPHANET; 2 papers
- CUX2 (cut like homeobox 2): score 0.30; ORPHANET; 1 papers
